Organism: Homo sapiens
Source: CellMarker 2.0
Tissue: Peripheral blood
Condition: normal

Marker genes (2):
- NCAM1 (neural cell adhesion molecule 1): reported as CD56; experiment (PMID 34012444)
- PTPRC (protein tyrosine phosphatase receptor type C): reported as CD45; experiment (PMID 34012444)

Cell type: Immunoregulatory natural killer cell, Peripheral blood
Papers: Immunological Biomarkers of Fatal COVID-19: A Study of 868 Patients. Frontiers in immunology 2021 (PMID 34012444)
